Organism: Mus musculus
Source: Gene Ontology annotations
Aspect: biological process
Evidence codes: ISO sequence orthology

Genes annotated directly (1):
- Cdk5 (cyclin dependent kinase 5): acts upstream of or within, ISO

GO term: negative regulation of calcium ion-dependent exocytosis of neurotransmitter
Any process that stops, prevents or reduces the frequency, rate or extent of calcium ion-dependent exocytosis of neurotransmitter.
Identifier: GO:1903234
Synonyms: down regulation of calcium ion-dependent exocytosis of neurotransmitter; down-regulation of calcium ion-dependent exocytosis of neurotransmitter; downregulation of calcium ion-dependent exocytosis of neurotransmitter
Parent terms: is a negative regulation of calcium ion-dependent exocytosis; is a regulation of calcium ion-dependent exocytosis of neurotransmitter; is a negative regulation of synaptic vesicle exocytosis
Regulates: negatively regulates calcium ion-regulated exocytosis of neurotransmitter
